cysteine-type endopeptidase activity involved in apoptotic process (GO:0097153)
Danio rerio, FishEnrichr library GO Molecular Function 2018

Set type: genes annotated to a Gene Ontology molecular function

Genes (22):
casp7, casp6a, casp6b.2, LOC101886133, LOC100331324, casp23, si:ch211-195h23, pycard, casp9, casp2, caspb, casp3b, casp3a, casp10, casp8l1, cflara, si:dkey-103e21, caspbl, snx7, casp8, caspa, casp20
